GO term: protein insertion into ER membrane by stop-transfer membrane-anchor sequence
Species: Rattus norvegicus
Database: Gene Ontology annotations
Description: A process of protein insertion into the endoplasmic reticulum (ER) membrane in which stop-transfer membrane-anchor sequences become an ER membrane spanning helix.
Identifier: GO:0045050
Synonyms: protein insertion into endoplasmic reticulum membrane by stop-transfer membrane-anchor sequence; protein insertion into ER membrane, stop-transfer membrane-anchor sequence mediated; protein-endoplasmic reticulum insertion by stop-transfer membrane-anchor sequence; protein-ER insertion by stop-transfer membrane-anchor sequence; stop-transfer membrane-anchor sequence mediated protein insertion into ER membrane
Parent terms: is a protein insertion into ER membrane
Aspect: biological process
Evidence codes: IBA biological aspect of ancestor; IEA electronic annotation; ISO sequence orthology; ISS sequence or structural similarity

Genes annotated directly (11):
- Emc1 (ER membrane protein complex subunit 1): involved in, ISO
- Emc10 (ER membrane protein complex subunit 10): involved in, ISS; IBA; ISO
- Emc2 (ER membrane protein complex subunit 2): involved in, ISS; IEA; ISO
- Emc3 (ER membrane protein complex subunit 3): involved in, ISS; IEA; ISO
- Emc4 (ER membrane protein complex subunit 4): involved in, IEA; ISO
- Emc6 (ER membrane protein complex subunit 6): involved in, ISO
- Emc7 (ER membrane protein complex subunit 7): involved in, IEA; ISO
- Emc8 (ER membrane protein complex subunit 8): involved in, ISS; IBA; IEA; ISO
- Emc9 (ER membrane protein complex subunit 9): involved in, ISS; IBA; IEA; ISO
- Mmgt1 (membrane magnesium transporter 1): involved in, ISS; IEA; ISO
- Wnk1 (WNK lysine deficient protein kinase 1): involved in, ISS; ISO
